Term: notochordal cancer
Species: Homo sapiens
Database: DISEASES (Jensen lab), knowledge channel; confidence from 1 to 5
Description: An embryonal cancer and bone cancer and mesenchymal cell neoplasm that is located in the notochord.
Identifier: DOID:3303
Parent terms: is a bone cancer
Child terms with annotated genes: chordoma (1)

Genes annotated directly (1):
- TBXT (T-box transcription factor T): confidence 5, MedlinePlus
